procollagen-proline 4-dioxygenase complex (GO:0016222)
Homo sapiens, miEAA, GO Annotations indirect mature

microRNAs (52):
- hsa-miR-6856-5p
- hsa-miR-210-3p
- hsa-miR-451b
- hsa-miR-887-3p
- hsa-miR-92a-3p
- hsa-miR-135b-3p
- hsa-miR-3919
- hsa-miR-548e-5p
- hsa-miR-6516-3p
- hsa-miR-378f
- hsa-miR-4787-5p
- hsa-miR-6842-5p
- hsa-miR-6782-5p
- hsa-miR-378e
- hsa-miR-6791-5p
- hsa-miR-4292
- hsa-miR-378d
- hsa-miR-615-3p
- hsa-miR-422a
- hsa-miR-378c
- hsa-miR-642b-5p
- hsa-miR-6134
- hsa-miR-3672
- hsa-miR-183-5p
- hsa-miR-4710
- hsa-miR-518c-5p
- hsa-miR-4520-3p
- hsa-miR-514a-5p
- hsa-miR-1252-5p
- hsa-miR-668-3p
- hsa-miR-378i
- hsa-miR-1294
- hsa-miR-670-5p
- hsa-miR-18a-3p
- hsa-miR-484
- hsa-miR-4756-3p
- hsa-miR-6758-5p
- hsa-miR-483-5p
- hsa-miR-597-5p
- hsa-miR-298
- hsa-miR-378a-3p
- hsa-miR-3650
- hsa-miR-188-5p
- hsa-miR-548n
- hsa-miR-378h
- hsa-miR-6752-5p
- hsa-miR-7110-5p
- hsa-miR-378b
- hsa-miR-4308
- hsa-miR-7854-3p
- hsa-miR-6077
- hsa-miR-4638-3p
